Organism: Mus musculus (genes given as human orthologs)
Source: Harmonizome dataset MPO Gene-Phenotype Associations
Set type: phenotype
Association: gene-phenotype associations from phenotyping studies of knockout mice
Measurement: association by various assays depending on phenotype

Genes (49):
TRAF3IP2, MMP28, PLAU, B4GALT1, CMKLR1, JMJD6, PTGES, CNN2, PTK2B, PTN, ANGPTL2, IFNG, CSF1, MDK, MYO9B, CSF2, CXCR3, FPR2, PIK3CG, PLEC, INPP5D, MMP7, CCR2, CD36, LITAF,
ITGB3, S100A4, SELP, REL, NINJ1, CCR5, ROCK1, MPZ, CCL13, CDKN1A, ITGA4, TAX1BP1, PON2, IL4R, SPP1, VDR, TRPV2, GLB1, CX3CR1, FCER2, GPR132, TLR4, LGALS3, FLT1

Gene list: abnormal macrophage chemotaxis
anomaly in the accumulation of macrophages in a specific location in response to a wide variety of substances released at the sites of inflammatory reactions (Mammalian Phenotype Ontology, MP_0010760)
Link: http://www.informatics.jax.org/searches/Phat.cgi?id=MP:0010760
